Organism: Danio rerio
Source: Gene Ontology annotations
Aspect: molecular function
Evidence codes: IEA electronic annotation

Genes annotated directly: enables, IEA (5):
- b4galt1 (beta-1,4-galactosyltransferase 1)
- b4galt4 (beta-1,4-galactosyltransferase 4)
- si:dkey-199f5.8 (si:dkey-199f5.8)
- b4galt3 (beta-1,4-galactosyltransferase 3)
- b4galt2 (beta-1,4-galactosyltransferase 2)

GO term: N-acetyllactosamine synthase activity
Catalysis of the reaction: UDP-galactose + N-acetyl-D-glucosamine = UDP + N-acetyllactosamine.
Identifier: GO:0003945
Synonyms: UDP-galactose:N-acetyl-D-glucosamine 4-beta-D-galactosyltransferase activity
Parent terms: is a UDP-galactosyltransferase activity
